ANKRD49 (Homo sapiens): relations recorded in curated interaction databases

ANKRD49 interacts with ARFGAP2 (BioGRID) [PMID 33961781]; ARHGAP18 (BioGRID) [PMID 33961781]; BCL7B (BioGRID) [PMID 33961781]; BTF3L4 (BioGRID) [PMID 33961781]; CFTR (IntAct) [PMID 35156780]; CHMP1A (BioGRID) [PMID 33961781]; CMAS (BioGRID) [PMID 33961781]; CMSS1 (BioGRID) [PMID 33961781]; CNPY3 (BioGRID) [PMID 33961781]; CPNE4 (IntAct/BioGRID) [PMID 28514442, 33961781]; CPSF4 (IntAct/BioGRID) [PMID 28514442]; CSNK1A1 (IntAct/BioGRID) [PMID 32707033]; CSNK1A1L (BioGRID) [PMID 33961781]; CSNK1D (IntAct/BioGRID) [PMID 28514442, 32707033, 33961781]; CSNK1E (IntAct/BioGRID) [PMID 28514442, 32707033, 33961781]; ENKD1 (IntAct/BioGRID) [PMID 32296183]; FAM107A (BioGRID) [PMID 33961781]; FKBPL (IntAct/BioGRID) [PMID 25036637, 26627737, 28514442, 32296183, 33961781]; HIF1AN (IntAct/DIP/BioGRID) [PMID 17003112, 26972000, 28514442, 29426014, 33961781]; HMGN1 (BioGRID) [PMID 33961781]; HNF4A (BIND) [PMID 14988562]; LIN7C (BioGRID) [PMID 33961781]; MESD (BioGRID) [PMID 33961781]; MLST8 (BioGRID) [PMID 33961781]; MOCS1 (BioGRID) [PMID 33961781].
ANKRD49 interacts with MOV10 (BioGRID) [PMID 22658674]; MVK (BioGRID) [PMID 33961781]; NXF1 (BioGRID) [PMID 22658674]; PARN (BioGRID) [PMID 33961781]; PKNOX1 (IntAct) [PMID 35914814]; POLD2 (BioGRID) [PMID 33961781]; PPP1R12A (BioGRID) [PMID 33961781]; PUS7 (BioGRID) [PMID 33961781]; PYM1 (BioGRID) [PMID 33961781]; QRSL1 (BioGRID) [PMID 33961781]; RAN (IntAct) [PMID 24855949]; RCBTB2 (IntAct/BioGRID) [PMID 28514442]; ROCK1 (BioGRID) [PMID 33961781]; ROCK2 (BioGRID) [PMID 33961781]; SBNO1 (BioGRID) [PMID 33961781]; SH2D4A (BioGRID) [PMID 33961781]; SHMT2 (BioGRID) [PMID 22658674]; SHTN1 (BioGRID) [PMID 33961781]; SMARCD1 (IntAct/BioGRID) [PMID 32296183]; SRP19 (BioGRID) [PMID 33961781]; STK24 (BioGRID) [PMID 33961781]; STK26 (BioGRID) [PMID 33961781]; TCEA1 (BioGRID) [PMID 33961781]; TEPSIN (IntAct) [PMID 32073997]; TERF2IP (BioGRID) [PMID 33961781].
ANKRD49 interacts with TRIP10 (BioGRID) [PMID 33961781]; UBE3A (BioGRID) [PMID 33961781]; WDR89 (BioGRID) [PMID 33961781].